urothelial cell proliferation
Sus scrofa, Gene Ontology annotations

The multiplication or reproduction of urothelial cells, resulting in the expansion of a cell population. Urothelial cells make up a layer of transitional epithelium in the wall of the bladder, ureter, and renal pelvis, external to the lamina propria.

Identifier: GO:0050674
Parent terms: is a epithelial cell proliferation
Aspect: biological process
Evidence codes: IEA electronic annotation

Genes annotated directly (1):
- FGF10 (fibroblast growth factor 10): involved in, IEA
